# hsa-miR-4777-3p

Organism: Homo sapiens
Source: Harmonizome dataset TargetScan Predicted Conserved microRNA Targets
Set type: microRNA
Association: target gene-microRNA associations predicted using conserved miRNA seed sequences
Measurement: association by computational motif search

Genes (140):
SNX30 ZNF830 ALDH6A1 BTBD8 TET1 SRSF2 PABPC4L SPRTN PTN DLGAP4 KLHL13 SOWAHA PLP2 ORC4 SIK2 ZNF260 GPR85 ZNF12 PSMB11 RNF139 RBM47 RSBN1 TMX1 LRP12 QSER1
HTRA2 FOXP2 TMEM115 FAT3 ENPP1 GSS PDE4D GRPEL2 ITPRID2 AQP11 RETREG1 MED13 LUC7L3 CDV3 HDGFL3 NCOA2 SPCS3 ARHGAP42 CCDC117 SRPK2 LYRM2 COX15 SP2 MECOM NCBP1
PDE3A RBSN ORMDL2 TGFB3 C1orf21 NSUN5 RAB9B PTPA SATB2 DAZAP2 CASC3 REV1 ZMIZ1 PCNP KLHL6 TSPYL4 APPBP2 ZNF652 KPNA4 KIF1B BRPF3 C4orf51 DDHD1 ADAMTS4 UQCC1
ETS1 OLA1 GNA13 PAPOLG DNAJC24 BRWD3 RBBP4 SLC38A2 USP30 SLC16A9 DIP2C PKN2 CCNY CNBP GDAP1 LRRTM4 SEPTIN3 ABL1 EXOC5 ZFHX4 SNX19 VAMP1 HNRNPA2B1 KLF12 FAM43B
CLOCK TMED5 PEG10 WAPL KLHL42 KIAA0408 TNPO1 TRIM9 SCAI ARHGAP5 CADM2 TLL2 INO80D GPR12 PPARGC1A VWA3B RUNX1T1 NUDT4 FRS2 ZBTB41 LRAT ZNF81 VPS37A BNC2 RGS6
CREBZF GAS7 MTCL3 OPRK1 TBC1D30 MMP19 PPM1E NHLRC4 TRMT9B LRTOMT GABBR2 IL6ST TAOK1 SMAD2 MCTS1

Link: http://www.targetscan.org/cgi-bin/targetscan/vert_70/targetscan.cgi?mirg=hsa-miR-4777-3p
